Organism: Gallus gallus
Source: Gene Ontology annotations
Aspect: molecular function
Evidence codes: IBA biological aspect of ancestor; IEA electronic annotation; ISS sequence or structural similarity

Genes annotated directly (2):
- DDTL (D-dopachrome tautomerase-like): enables, IBA
- MIF (macrophage migration inhibitory factor): enables, IEA; IBA; ISS

GO term: phenylpyruvate tautomerase activity
Catalysis of the reaction: keto-phenylpyruvate = enol-phenylpyruvate.
Identifier: GO:0050178
Synonyms: phenylpyruvate keto--enol tautomerase activity; phenylpyruvate keto-enol-isomerase activity; phenylpyruvic keto--enol isomerase activity
Parent terms: is a intramolecular oxidoreductase activity, interconverting keto- and enol-groups
